# XRCC4 (X-ray repair cross complementing 4) (part 1 of 2)

Organism: Homo sapiens
Source: GTRD 20.06
Method: at least one ChIP-seq meta-cluster of the factor in the promoter, -1000 to +100 bp from the transcription start site

Bound genes (5647):
SELENOH, SCAMP4, PPM1A, YTHDF3P1, USP22, SLX4IP, TIPARP, MIX23, RBMXL1, ZNF274, SREK1, RNA5SP200, AC083880.1, AKR1D1, PITX1-AS1, WIZ, PKIG, VRK2, DIPK2B, PCGF1, CLTC, SNHG15, AL031665.2, ENSG00000255872, BCAS2,
GLT8D2, ATP13A1, ENSG00000273299, PHGDH, SSNA1, MPI, CRNKL1, SMYD3, EIF3B, RRP1B, LINC01214, AC015795.1, INIP, DNASE1L3, DCLRE1A, CDADC1, EXOSC9, LINC02518, LSM4, SREK1IP1, YJU2B, RN7SKP114, ANKRD49, PPFIA1, C4orf46,
TMCC2, ELF3, TATDN1, GABARAPL2, CYB561D1, SHB, ROMO1, NSMCE2, RND3, TMEM179B, GPALPP1, CCNC, CCDC18, ALG10B, SRSF7, POLI, WDR24, ENSG00000246334, NMB, DSG3, ZNF252P-AS1, NPDC1, WDR5, RNF187, SLC16A7,
CLU, ENSG00000269533, FOXA3, S100A13, FLT3LG, SDCCAG8, RNU5A-8P, POLR2K, DBNDD1, SLC25A46, ENSG00000228590, CCDC14, AL161756.1, MBTD1, TRIM47, PPIP5K2, ENSG00000256073, ZNG1B, ZBTB40, VTRNA1-3, MARS1, ADAR, ZSCAN5A-AS1, COPS2, LYRM2,
ZCCHC8, MCM4, RTN4, RO60, MRPL49, RC3H2, ZDHHC12, N4BP1, COMMD3, AC079305.3, FADS2, CTDNEP1, CKS2, ZDHHC7, TTC14-DT, NAGPA, IL15RA, ZC3H10, PTGES2-DT, WDR70, MCPH1-DT, SKP1, HSPA4L, SGMS1, KYAT1,
PPP6R3, SNORA74A, NOP2, ENSG00000272762, HEXIM1, RNF19A, RIOK3, SMARCAD1, OVOS2P, FAM174C, LINC01347, RBM27-POU4F3, NAPA, TOMM22, MT-TQ, DDX51, COG2, REEP6, ATG7, METTL3, LEMD3, G3BP2, RHBDD3, RPLP2, RCE1,
TJAP1, SLC39A9, MCAT, SENP2, MFN1, FBXO8, APOBEC4, TDRKH, SNORD101, ENSG00000234819, MNAT1, CDIN1, AP001178.1, SNX2P1, TCOF1, CSRP1, ENSG00000256100, ENSG00000234219, GOSR2, GSK3B-DT, TAF12, AC096920.1, ENSG00000237298, CYB5D2, TBC1D22A,
FIP1L1, MAFG, DDIAS, LRATD1, MRPS30, ENSG00000265472, JTB, Telomerase-vert, PPP1R11, RRP7BP, CTNNBL1, ZSWIM7, NFKBIL1, BYSL, USP3, SELENOM, SSU72, AL138966.2, SNX19, ATP6V1G1, ACO2, ECHDC1, NUFIP1, MCEE, MIR5188,
REEP3, MISP, ZNF737, PCBP1-AS1, PPIL3, MXD3, XXYLT1, MTFR2, PEAK1, COX4I1, PARK7, GPATCH3, NPY5R, DUS3L, AGFG2, E2F3, DMTF1, PNPLA6, ELP5, CCDC174, DPH3, DCP1A, ENSG00000236021, RN7SL444P, MMADHC,
ENSG00000253264, MBLAC1, RNVU1-19, ZFX-AS1, ENSG00000224666, ENSG00000240050, TOMM5, GLCCI1, CCDC191, MGAT1, HCG27, COMMD4, HECTD2, CLOCK, NANP, PIGU, URM1, MCFD2, JADE2, BAP1, AC026191.1, MUL1, ENSG00000269388, HSF2BP, AC211476.2,
KLHL24, ENSG00000260101, GPR89P, PREX1, SRFBP1, ASCC3, RUSF1, BRIP1, ZNF490, KRT8P12, EMC8, ERF, ENSG00000250684, LAMB1, SZRD1, ENSG00000259788, FASTKD1, GPAM, HTD2, TRIM36, COPS6, TMEM208, UBE2V1, SCNN1A, DNTTIP1,
CCDC127, RIMOC1, TMEM222, MYC, PHF3, EMP3, TNS4, XPO5, JPX, PMPCA, LINC01531, RPL21, ZNF23, LINC02453, BET1, MIR22HG, RAD17, TOMM40, WDR1, ANKLE2, AC069185.1, SEC23IP, PROSER3, ZFAND5, SPRYD7,
CNOT1, ELAVL1, GIT2, MIR6871, ENSG00000236107, NET1, ENSG00000250938, RAB8B, NSMCE4A, PPM1L, TYW1, GEMIN5, ENSG00000226200, CZIB-DT, SUPV3L1, RAPGEF3, MICOS10, CFL1, ABHD5, MFAP1, RAB18, ENSG00000277782, C1orf74, ENSG00000258957, TMX1,
LDLRAD4, CCDC90B, SMIM10L1, RCOR3, ALDH1L1-AS2, DIAPH1, PDIA4, LINC02987, IPO11, PRPF38A, SNRPA, ENSG00000228191, NDUFC2-KCTD14, UBE2F, KIAA0319L, AL138831.2, TSSC4, MIR4727, XRN1, DCPS, ENSG00000281311, AGA, PROX1-AS1, S100PBP, TMEM30A-DT,
LINC00467, ZNF548, SLC35B4, POLR1HASP, ATG3, NEK9, DPM2, RAVER1, GTF3C3, CCDC124, MCC, AL359878.1, BRMS1, ENSG00000232044, BPGM, LRRC49, HS3ST1, SEPTIN1, AC003009.1, GMEB2, COQ3, CEACAM7, RPS20, ZEB1, RPRD1B,
PRXL2C, AC011815.1, RNF145, PCNX2, PTGR1, GMPPB, FKBP15, SCAF1, SLC25A21, PRIM1, EIF1AD, ZNF444, ZC2HC1C, GLB1L, STOML2, CHD1L, SCAND3, THYN1, ZNF747-DT, SH3BGRL3, NIPSNAP1, PDCD6IP, MIR7845, ENSG00000119812, RETREG2,
RPL22, EPHA2, EEFSEC, ZNF232-AS1, PAPSS2, TUT7, PRR14, ESR2, NDUFS2, CYRIB, TYW2, C2, TMEM203, KBTBD4, AHCY, EIF4A3, TBL2, ZDHHC6, MKNK2, CLDND1, S100A14, TPD52L2, ZBED4, RNVU1-28, ITPR1,
LAMB2, ENSG00000152926, RANGAP1, AC012313.9, PEMT, AC097358.2, SERPINE2, PSMD13, UMPS, DIS3, TXNDC15, ZNFX1, RALBP1, FAAP100, FAM174A-DT, TTC7A, SIRT2, LRP6, PAAF1, MKI67, MIR548W, FKBP2, E2F6, ELOC, TAF15,
TSLIG3B, BAG5, COA1, C19orf38, OCIAD1, PLCG1, ZNF133, ZNF668, NKIRAS1, ZNF589, AC114271.1, AL359979.1, VIRMA-DT, TRNAU1AP, GRAMD1C, PPP3CB, RPS15AP18, NIPSNAP2, SURF2, DGCR8, RHOA, PRPF18, WDR27, EFCAB7, RB1,
AL512380.2, BECN1, ENSG00000204584, SNHG29, ENSG00000255977, IDH1, SNRPA1, THUMPD2, NDUFB3, KDM1A, PARN, CNTD1, FLG-AS1, FBN2, ENSG00000279691, ZNF623, TSPAN13, DCPH1, EIF4E, LAMP1, CCNT2, SGMS2, ATL2, SKIC8, SLC30A9,
OSTC, MANF, ENSG00000229738, CARHSP1, ENSG00000163156, TLE4, GDPGP1, GBA1LP, ARMH3, ZNF724, LYST, ALG9, PSMB4, MOCS2-DT, ENSG00000154874, AGPS, MAF1, SAFB2, SERTAD3, AC008735.2, ENSG00000248668, MPLKIP, RPPH1, LINC00184, NABP2,
BMS1P4, MED15, FGFR1OP2, ETV6, LPIN3, PABIR1, CEP164, TRAPPC2B, TOMM40L, APBA1, PPIG, PSMG3, METTL23, CENPBD1P, ENSG00000270562, ENSG00000254929, PASK, ENSG00000280404, SNRPD3, CCAR2, HAUS2, PRRT3-AS1, SLC39A8, TACC3, EXOSC8,
C2orf42, KLHL12, KRR1, ZSCAN5A, AMZ2, CRYBG1, RAC3, TFDP1, UBA52, NEDD8, UBLCP1, MRPL12, RGS14, EXOSC4, ZNF391, ENSG00000255568, FMO1, EPCIP-AS1, RNF130, PCMTD1, XPO6, AC004839.2, RNASEH1, LSM2, ENSG00000254732,
LIAS, MIR4500HG, ETFBKMT, PRKAB1, ENSG00000254860, ZNF213-AS1, TP53, ANKHD1-DT, GUSB, MTCYBP44, NDUFA10, SOCS4, NDC80, ENSG00000255508, CFAP210, ENSG00000225506, SRRM1, ANKRD23, STK32C, PLK2, SENP3, EHD2, PRMT9, ENSG00000258446, ENSG00000225712,
MIR548AW, BRD10, CCNL2, SYNE1, RPP30, MRPL36, TUT1, CWC27, C1orf52, USP38, ENSG00000283515, POLR2I, AL357033.1, CNOT7, MAN1B1-DT, CLNS1A, PEX13, ZNF267, MRPL16, KIF14, LOC105371062, TCHP, AC112220.2, DSE, ENSG00000239332,
STXBP5-AS1, NR1D2, ZBTB5, SNRPG, H3C11, ARL13A, ERMARD, TRAPPC11, PITPNA-AS1, SLC38A2-AS1, RPL3, ARRDC2, PSPH, FAM133B, VMP1, DHDDS, UPP1, EXOSC7, PCTP, RPL8, LGALS8-AS1, TRIR, ZNF627, ZNF232, POLD3,
EIF4B, SERTAD2, CHN1, H2BC6, MAP1LC3B, ANGEL2, ENSG00000269921, ENSG00000248925, MAPK14, FZD1, LINC01336, ZNF507, ZC3H4, CHROMR, LPCAT2, TNNT2, CAMLG, ACE, STYXL1, LNCTAM34A, TMEM259, URB1, LL0XNC01-250H12.3, ENSG00000250061, PIGM,
SLC25A36, SEC61G-DT, ZBTB20, PRMT2, HBP1, RPL23, SPCS1, RAD21, PTAR1, GABPB1, CLIP4, CMBL, ENSG00000259467, CDC26, ACBD4, OSCAR, PFDN1, SOX2-OT, DCAF1, C3orf38, STRIP1, RPS19, SIVA1, PSAT1, PSME3IP1,
LIPT2-AS1, AC022364.1, CDK12, MUTYH, PRDM11, SMIM29, AVPR2, USP31, ADD3-AS1, ARMC7, LRRC8C, PPOX, ESS2, RRP1, KATNIP, COQ10B, CENPF, ENSG00000247324, SRP72, CCNG2, ZNF767P, AC100778.3, ENSG00000280440, RNU6-8, SHQ1,
HNRNPL, LRRC52-AS1, BX088723.1, KCNJ13, STX16-NPEPL1, PDHA1, CDKL4, TPD52, PLIN3, ACTR1A, POLR1F, XPO4, MAD1L1, LRP12, DOHH, DCTPP1, ENSG00000273217, TLE3, ZNF892, NEURL2, HCG18, EID1, STOML1, ENSG00000233723, RPL6,
DHRS12, LINC00240, AKAP10, WSB1, ENSG00000223528, ZNF268, MTMR4, SPRED1, MYL12-AS1, UGP2, GCC1, MTOR, HMGCL, RPL37, NME6, RPS4XP16, ENSG00000269038, LUC7L2, SNAPC2, CHD2, RABL6, NRG4, CTNNA1, CYB5D1, EXOSC3,
LORICRIN, KPNA4, MT4, FTO, SATB2, ZBTB1, ENSG00000231856, SLC22A5, CALU, PARS2, GORASP2, RAB37, HOMER1, SNHG3, ANG, PRR27, LOC124900471, RNF31, AL049780.2, ZNF687, ZNRD2, SKA2, FBXW9, NUP155, SLIRP,
ZNF304, ZNF460-AS1, COQ7, RNF44, GET3, TMEM242, ENSG00000259642, PPP4R3A, FMC1-LUC7L2, MAST4, AP3D1, C22orf23, AC007881.3, C6orf120, TARBP1, FITM2, ENTR1, NUP160, RLF, TMEM71, KDM4D, MRPL9, AARSD1, CASP6, PPP3CB-AS1,
EFHB, STX18, FAU, ENSG00000234494, LINC01508, TMEM79, NDUFA9, AP3M1, RFC1, PRCC, DIAPH1-AS1, ZNF460, THNSL1, LINC01275, WHR1, CCDC86, CCDC80, ENSG00000248696, ADO, ENSG00000236519, SLC4A2, CPEB3, EHMT1, DHX38, ENSG00000271200,
ZC3H13, CAPN10, PRKAB1-AS1, SNRPC, DLGAP5, S100A1, TAGAP-AS1, ENSG00000255104, ATG10, DEGS1, KIAA1586, MTND5P11, NR4A2, RNF182, DGCR6L, ENSG00000228175, FGF6, ZNF205, AL020996.1, DERA, PSMG2, HGH1, PDE8A, ENSG00000239969, REL-DT,
ERCC6L2-AS1, RBM19, FCF1, EIF4A2, SMIM19, ENSG00000257488, ZNF337, METTL1, LOC101928893, GALNS, SPTLC1, IFT70B, EPN1, NEK2, LYRM4, ZNF654, TBC1D14, TTLL11, NR2F1-AS1, KLHL22, IDE, KIF15, MRPL13, ENSG00000272617, VPS9D1,
SNORA16A, ERC1, VAMP3, SCOC, MAU2, DCUN1D4, AL109614.1, SNX13, LINC01962, EPM2AIP1, FAF1, C5orf63, MED24, MIR5087, ZNF341-AS1, SLC25A16, FARSB, BRI3, SLC22A4, FHIT, PRPF38B, PGS1, NAA30, NR3C2, PCNA,
CCDC22, LONP1, SLFN12, MUS81, ATF7-NPFF, ANAPC5, COLGALT1, AC009269.5, OTULIN, PKNOX1, TDRD3, LOC105372165, MLH1, GUF1, NUCB2, TRAPPC3, ZNF263, R3HDM2-DT, RNU6-1327P, PPAN-P2RY11, RBBP6, MBTPS2, CYB5R4, SPHK1, PSMD1,
CCNB1, BCL2L2-PABPN1, SETDB2, NME1, MIR4767, THUMPD3, SLC50A1, ABT1, FBXL19, ELMO1, SLC38A6, CACTIN, GTF2A2, TAF1A, COPS3, AL358933.1, CIAO1, NEK2-DT, TMBIM1, TNRC18, H4C8, USP17L24, RPTOR, ZNF407-AS1, RPL32,
EBAG9, CDH12, TMEM258, EZH2, SIRAL1, EMC4, ZNF839, GSE1, USP18, TUBG2, MIS12, EIF3G, SNORA50C, SNRPE, COPS4, MINCR, SNORA78, SNX10, TTLL5, AURKA, NAA35, PAM, METTL17, WASHC4, FRG1-DT,
LOC105372430, ENSG00000266969, WDTC1, POFUT4, LASP1, TRIP4, HNRNPAB, AGK, VPS72, CFAP61, AC024267.6, PINX1, RASSF8, EEF1B2P7, HMGXB3, STPG2, GXYLT1, AC062004.1, PIP5KL1, GPNMB, ENSG00000182921, DFFB, CD1B, ENSG00000182257, P3H2-AS1,
NCBP2, PRRC2A, NME3, CCNL1, DDX23, WASL, UBE2R2, DMXL1, DHX8, MRPS7, RTN4IP1, TBX3, GFM1, ALKBH7, SNCG, C8orf44, RNVU1-22, MPDU1-AS1, KIFC2, KLHDC9, MT-TF, EIF2S2, ZDHHC5, INTS13, MKS1,
OPA1, ARHGAP24, PRMT7, LONP2, USP3-AS1, RPS17, TEX14, MCOLN1, MYO9B, KAT6A, SIL1, POM121, FAM237B, SPCS3, VPS18, WDR75, MIR4453HG, DTWD2, MRPL50, ZNF311, C9orf78, ATP6V1C1, TRPM8, TEX22, LRRC14,
CEP120, SLC7A6, CCAR1, SMARCB1, RPL27A, COPS5, RBBP5, ENSG00000282836, ABITRAM, CHD9, SRP19, MIR4288, PTPN14, WARS2-AS1, DERL2, COX5A, TRAPPC13, CLEC4OP, FAM174A, UHRF2, AL161640.1, GGPS1, GPHRB, CKMT2-AS1, FAM13A,
TMEM175, NR2F2, MAT2A, EMG1, ENSG00000278050, ABCD4, C5orf15, CDC42BPA, NDUFAF6, HERC5, EGR1, TAF1A-AS1, ZBTB41, ENSG00000230216, UBAP2, BANP, ENSG00000260669, MYO1E, PARP2, FIZ1, SUCO, TMEM147-AS1, TBL1X, YME1L1, GARS1,
DKK1, PRKDC, SERTAD3-AS1, ENSG00000215464, DUSP12, APTX, TANC1, ENKUR, RCC1, ZNF830, PROX1, CNOT2, DDX59, PLAA, IP6K2, SSBL3P, SHROOM3, FMNL2, HOTAIRM1, C11orf65, LEO1, CLPB, MAP3K6, POLE3, PSMC3IP,
B3GALNT2, ENSG00000225558, RNASEH2B, CNPY3, SMCR8, ELAVL2, CIAO3, MRPS21, JTB-DT, UTP15, UBALD1, SLC1A3, ENSG00000257921, SMARCD2, TPP2, SAP30-DT, RPE, TMED5, SYF2P2, DPH6, BORCS7, IL18, KMT2A, ENSG00000256745, G6PC3,
ACBD5, CAPRIN2, SLC35A4, ZSCAN30, ENSG00000232963, RNU6-160P, C2orf76, C14orf93, SNIP1, ZNF746, C6orf52, LOC100130612, PTPRM, GNE, DUS4L, ENSG00000277142, MIDEAS, ENSG00000250299, EIF2B5, ZNF337-AS1, NDST2, NDUFB2, MRPL24, GGA3, LRRFIP2,
FO704657.1, ORC4, STAM-DT, PMS2P4, RPS21-DT, AIDA, POLR1H, ALKBH6, SMC3, TRMT10A, ENSG00000180385, AC006037.1, NCAPH2, TTF1, FBXL12, ZFP69, TXNL4B, SRGAP3, SAMD12, LENG9, RAB1A, ENSG00000274823, NRXN2, NBR1, YIPF5,
RAB3GAP2, CD163L1, ENSG00000231292, ZNF407, UAP1, RBM8A, TMEM106B, ITPKB, NOP16, NPC1, ENSG00000164053, ANGEL1, PTPN23, KMT2D, AL359094.2, MNX1, ZNF37A, ENSG00000234695, SKP2, ZNF576, NAT10, JAK2, NIT1, MKKS, CROCCP2,
ENSG00000261423, MIR4638, ITPR2, RFX3, PGGT1B, POLDIP2, EZH1, KDM8, SMPD4, COL3A1, YJU2, SNRPF, ITPRIP, AC134682.1, AAMP, CTIF, SGPL1, RPIA, SLTM, HAGH, SNAPC5, SUCLG1, HMGB3P22, TARS2, MAP4K1,
ENSG00000223815, AL359232.1, TCEA2, ACBD3, EME1, NELFE, PKM, AL451085.1, CCDC30, AC016027.1, RTF1, RUSC1-AS1, CSNK1G2, AC025766.1, ENSG00000272104, CNOT11, PHLDA1-AS1, G2E3, SH3YL1, KDM5A, GPBP1L1, SEC31A, VPS45, AC015802.5, MIMS1,
LMNB1-DT, LINC02609, GOT2, SEC13, BNIP1, PHF14, RBM28, CEP350, ENSG00000164393, PIBF1, VAC14, AC121761.2, ANKRD13D, HPS6, OXSR1, AKAP1-DT, SH3BP2, EIF2B3, ZWINT, HSPD1, HBS1L, FAM161A, ENSG00000260992, INTS6, SLC68A1,
MFF, MRNIP, ARL16, ABCE1, NUCKS1, PGBD4, ENSG00000271380, TAF1B, HSPA9, DEDD, ANKEF1, MCM3AP, STK11IP, SH3BP5L, AC108136.1, NPHP1, ENSG00000243864, COX10-DT, LCORL, UQCC3, TRMT13, APEH, CFAP20, COX15, SYTL1,
GNG4, ANXA2, GTPBP6, STAM2, GALNT10, AP3S1, SMARCAD1-DT, EMC1-AS1, FBXO45, ENSG00000228757, PTRH2, LOC105375747, TCF12, ENSG00000269859, GOLT1B, ACTA2-AS1, ZNF236, RRP12, SELENOK, PHRF1, CDC37L1-DT, BROX, SAMTOR, PCDHGA11, CCT6P1,
ENSG00000259595, HIKESHI, LINC00578, IQCB1, RAB2B, SPACA9, ENSG00000240621, DIABLO, CDC14A, ZNF181, ELK1, LINC02831, WWC2-AS2, SPRYD4, CALM1, DALRD3, UTP14A, DENND4B, ENSG00000258082, ACAD9, MIR584, RPS27A, ELMOD2, GTF3C2, LINC02226,
DDX31, KCMF1, AC074194.1, TP53I3, CIART, SCYL2, PTGES3, ENSG00000260778, ARNT, TMX2, NFASC, AC025257.1, HP1BP3, AL353622.2, AL356019.1, GLI1, CLHC1, ZNF487, ENSG00000260285, HACD3, CTDSP2, COP1, ENSG00000167774, LARP1, FTSJ3,
ERGIC2, KIF22, PCMTD2, CRELD2, DUX4L18, SVIL, CXCL2, GTF2H3, MAN2A2, LOC100533679, ZNF260, MPHOSPH9, SLC7A6OS, UNC50, SARAF, SLC25A19, PIERCE1, ENSG00000223768, CAMKK2, PSMA2, RNU12, LINC01278, ENSG00000271949, APH1A, MZT2A,
AC134772.1, KICS2, TUBGCP5, ZNF213, EIF3E, RPA2, ZFAT, MTO1, ATP5MJ, FDFT1, MZT2B, PBX2, ENSG00000230185, AC106028.2, MIR6853, NSL1, ERBB3, DDX1, INTS12, CDC37L1, LENG8-AS1, ENSG00000260000, MRPS22, CDR2, NCOA5,
SIRT3, ZRANB2-DT, ENSG00000279602, AC135048.3, MRPS14, ENSG00000232104, DRC4, TRAPPC2L, NDUFA7, PYROXD1, KMT5A, UBE2B, GTF2H2C, TRAK2, PHAX, TTC3, SUGP1, GPD1L, ENSG00000214743, CNIH3, COA5, RAET1E, FTH1P10, ADAM11, AP003419.3,
NUP42, SERBP1, DNAJB11, ENSG00000258790, LRRC37A5P, SERPINB8, SUGT1, CCDC97, KLHL18, CBLL1-AS1, SET, PRDX6, RTRAF, CDCA8, IL17RD, ENSG00000280161, SPNS1, DISP1, RPS21, C12orf76, ENSG00000283590, MAPKAPK5-AS1, CPEB4, H2AC16, ZNF543,
MCL1, POU2F1, OVGP1, ADGRF1, TBCD, API5, ACD, TMPO, SRRM5, ZNF609, RHEBL1, NPR1, DST, HDHD5-AS1, MTBP, NMNAT1, AC134349.1, UBN2, SNAP25-AS1, METTL25B, GMCL1, TRIM24, SIDT2, TRIO, POLG,
MECR, EEF1A1P23, ENSG00000273674, SAMD13, NLE1, H2BC4, SCNN1B, MIR4512, DDHD1, BRAF, C1RL-AS1, MAGOH-DT, RPL26, FARS2, ELANE, COQ8A, RPUSD4, SCAT8, LINC01485, ENSG00000257808, RNF14, NBPF1, VTCN1, LINC01852, ATAD3B,
ZNF76, HMGA2, ZFAND2A-DT, LNCOC1, ANKHD1, FBXO15, WBP4, NEDD1, TMEM108, ENSG00000258017, PUSL1, ENSG00000267001, MIR3613, ENSG00000248121, ANKRD19P, ENSG00000258674, RGS16, UTP23, NDUFS3, CAB39, ENSG00000279551, BCKDHA, CSTPP1, PPP2R3B, ERH,
SLC1A4, RN7SL578P, SLC12A2-DT, TIGD7, STX16, ENSG00000229647, PCLAF, ABHD11, GTF3C5, ATG16L1, TSSK6, PDHX, ARID3A, TIMM22, RAD23A, ADAT3, MXI1, LIPT2, MARK3, TPR, EIF1B, CNBD2, MARCHF6, MAP2K4P1, EMC3,
KANSL1-AS1, ENSG00000262099, AC002310.2, MACROH2A1, AGAP2-AS1, ZNF786, ZNF202, PRRT4, CAPN15, ETF1, LMTK2, PTPN4, SESN2, RIC1, LINC00853, ARMC5, DARS2, JAML, PPP1R35-AS1, UBAC2, TRMT61A, B4GALT5, USP7-AS1, PYCR3, RPL36AP17,
ENSG00000262001, FASTKD2, ENSG00000272192, THEM6, GNAL, ZC3HAV1L, VMA12, ENSG00000280129, OFD1, LSM14A, ABHD6, FBXO38, LTAP1, IFT140, CCDC91, GOLGA8B, ALG1, MRPL11, CTCF, RABL3, KANSL2, MED18, SETD3, LINS1, F11R,
TMEM128, USP2-AS1, AIFM1, ENSG00000245281, TRIM28, BBS7, ERMP1, PIGP, ZNF266, OXNAD1, NUBP2, TNKS, MRPL52, SCYL3, AL645941.1, WWTR1, ERCC6L2, HIRIP3, PRKACA, CEP57, AL359710.1, ADAM24P, DNAJC11, CCDC88C, USO1,
MIS18A, PPT2, CCNA2, SNRPD1, CRIPT, KCNIP1-AS1, RLIG1, ZDHHC3, ENSG00000158169, HADHB, PWP1, OIP5, REXO4, VWDE, NDUFS5, SNRNP70, SAP130, LINC01409, GUCD1, LINC00442, AC084871.1, PUS10, RNF4, RAB7A, CYB561,
GOLGA1, RNU6-1, VIM, DZANK1, CGGBP1, ENSG00000272146, ATL3, NDFIP1, FAM149B1, CFAP263, ENSG00000249572, ENSG00000258186, PIGK, RCC2-AS1, ERCC1, ENSG00000283402, ENSG00000257303, RPS7, ENSG00000271784, ATP11B, UQCR11, TSNAX-DT, YIPF3, RABGGTB, PRPF40A,
BBS2, SRSF11, AL136309.4, APBB3, ZNF580, ZFYVE21, ENSG00000255198, WDR74, CPAP, NOA1, PLXNB2, DNAJC19, NUDT5, PSTPIP2, KRT10-AS1, TMEM50B, NSD3, TPTE2-AS1, RPL34-DT, FAM193B, ENSG00000279086, SLC33A1, PRNT, BANF1, SRP54,
ENSG00000144455, ENSG00000254791, SMU1, MAIP1, ACCS, PIWIL2, FBF1, FLAD1, HUNK, MRPL44, AFF4, TRMT5, RNVU1-6, MAPK6, IL23A, MIR301B, BBS1, UBR4, SH3RF2, AL445228.1, NID2, GTF2F1, SESN1, ARL6IP6, KLF7,
TAT-AS1, PRCP, SLC25A5-AS1, MRFAP1, INTS2, TM2D3, RSRC1, SAE1, AAAS, CDC25B, SRRT, NTMT1, VARS2, AFF1, CATSPERG, VIPAS39, GATC, CDC42BPB, PIK3R4, RPS26, BLCAP, ENSG00000223546, MEMO1, DDX55, TMEM106C,
EMC1, KCTD2, SULF2, KLF4, SERPINI1, NFKBIB, HMGN3-AS1, C2orf69, PPP1R12B, MAPK8IP3, ENSG00000214347, CDK11A, RPS14, RAB5A, ENSG00000262660, H2BC16P, TFAP2A, SAYSD1, H3-3A, HSPB6, DNM1, C4orf36, SRPRA, TLN1, CCNK,
AC067930.1, ZBTB37, TMEM218, SNTA1, APBB2, C9, ZNF271P, CHEK2, NAE1, ABCB8, SQSTM1, SLC25A33, ENSG00000260657, VTRNA1-2, POLDIP3, NDUFV3, EYS, RPL28, PKIB, ZSCAN16-AS1, PIK3C2A, C15orf61, UBE2G2, ABHD14B, ECE1,
ZNF420, ENSG00000238108, RFT1, PPP6R1, NECTIN4, MT-TG, POLA1, RPLP0, YIPF6, BMPR2, ENSG00000267002, HINT3, CCNO-DT, STOM, MED27, ZNF791, KCTD4, ARID1B, MAN1B1, RBM42, SLC36A4, INO80D, WNK1, AC016738.1, FSCN1,
ENSG00000148362, AP1B1, DDX11-AS1, LTO1, NUP214, EIF2S3, PAPSS1, ENSG00000273189, PLD1, TBCCD1, FDXACB1, SH3GLB1, WDR90, PRRG2, GOLGB1, HRAS, RASEF, AP005329.3, RNU6-2, BTG1, IGF2BP2-AS1, PRRT1, FAM216A, ZNF384, SRPRB,
MTLN, TBX19, ENSG00000274430, TFPT, LHPP, PRKCH, NR5A2, NAPEPLD, RAD51C, MIF, DDX10, ITGB3BP, TTC14, DCTN3, DCUN1D1, PCNP, TFIP11, HSPE1, ZNF473, COPS8-DT, PDE4B, UBE2Q1, ENSG00000258704, POLR3K, SCFD1,
MAP3K10, RPL4, HEMK2, SLC39A7, CREM, ENSG00000231584, TRMT61B, CFLAR, BCL2L2, SBDSP1, ENSG00000259943, LOC101927259, RPL14, NUDT9, EGLN1, DDX60, EFTUD2, ARHGAP36, ENSG00000256500, GPT2, CCDC47, NPM3, MED19, POLR1C, ENSG00000213032,
PLPP6, KAT5, ANAPC2, SNRNP27, ZNF770, MPST, COA6, UBC, H2AC12, TUT4, ENSG00000268784, NT5DC3, TAF11, SP140L, MYH9, ENSG00000248101, ZNF252P, TRMT1L, RFC3, PRKRIP1, LYSMD1, U3, TBC1D23, DNAJC25, EEF1E1,
DGLUCY, SNORD43, UTP3, AC074044.1, TIMELESS, UBE2M, PRANCR, MRPS34, SPAG1, MC3R, MT-RNR1, MSH5-SAPCD1, LERFS, DCAF17, ENSG00000223473, ZCCHC9, ZCRB1, SMG8, HSPA6, LSM5, ZNF101, PCK2, PEX39, MACF1, EFHD1,
SPATA7, ARPP19, NDUFA6, ABI3BP, RN7SL525P, SNRPB2, METTL25, FEN1, BTAF1, TOR1AIP1, ENSG00000239944, HNRNPH2, SNW1, COG5, SLC39A3, ABCF1, ENSG00000279865, BCL2L11, LAMA3, DPP9, RRM1, ENSG00000272525, TNFRSF10C, POC5, RNU6-373P,
EDC3, EXTL2, XRCC6, CERS6, TTC19, KCNJ11, LAMTOR5-AS1, ESYT3, MICOS13, AC133552.5, STK10, B3GALT9, LARP7, SPA17, ENSG00000237980, ENSG00000230021, NEK1, INPP5K, ORMDL3, ENSG00000203804, ENSG00000250362, METTL15, CDC23, SLC35F3, RAB26,
MIR181A2HG, FN3KRP, ENSG00000283143, CDK18, BRF2, CCP110, ZNF189, SHARPIN, IMMT, ENSG00000254692, KIFAP3, TBCC, UTP18, FTH1P25, SELENOT, ENSG00000261202, PET100, PLEKHG5, DNAJC10, NCF4-AS1, ZCCHC14, AC010205.1, MAP4, ALS2, UQCRB-AS1,
UBAC2-AS1, MRPS31, ROBO3, SYT12, CASC11, AC103591.3, UBE2I, DYNLT2, CEP70, RNU4ATAC, RTTN, EXOSC5, ENSG00000235790, CREB3, CEP162, C1RL, ZNF175, CIMIP5, ENSG00000270837, HNRNPH3, CABP1, RPL27AP2, ANKUB1, FEZ2, MED16,
C21orf58, ACTR6, GSPT1, R3HDM2, UTP11, MTFR1L, DAB1, TIPIN, XTBD1, ANKRD46, GIN1, ENTPD4, BCL10, CDKL3, ENSG00000246323, C17orf75, TULP3, AC009163.7, MIR583, TSFM, CLDN12, KIFBP, ENSG00000259826, ARHGEF2, IFI16,
DAW1, RPL11, ERBIN, AJUBA, SMIM30, TMEM18, ENSG00000246250, DNAJA3, TKFC, RBSN, LOC105377672, SMIM12, ENSG00000279140, ENSG00000275294, SPAST, CDCA3, TDRD7, NOL8, NAF1, RPL23AP83, PHTF2, SF1, RECQL5, RNF220, LTB4R,
ZAR1L, CLPTM1L, RN7SL521P, MOB1B, NOL11, MTHFD1L, MRPS17, NELFA, SOX13, ENSG00000253421, CHPT1, AL392046.1, USP40, BRPF1, MBD5, ERV3-1, GLUD1P2, ENSG00000272556, ENSG00000262633, SNHG12, VRK1, CHKB, VTRNA1-1, MED23, TRIM37,
DAB2, LUC7L3, RMDN3, RBM6, FAN1, TPI1P2, ZNF141, RMDN1, TMEM237, KDSR, NXT1, AP1G1, MRPS31P5, RALGDS, DPY19L4, ANO10, TTC28-AS1, PPP2R5B, LRRD1, ARFRP1, NOTCH1, PPWD1, CLDN14-AS1, SFR1, HAUS5,
XNDC1N, EIF3F, DPY30, FAR1, WDR11-DT, PIGN, SNORA21, ZGPAT, SHPRH, B9D1, POLR3B, MAFF, ATF2, AC100835.1, USP2, GEMIN2, FAM13B, C9orf72, PDE7A, NUDT2, WDR81, ABHD14A, INTS10, DOCK9, TRIM52,
TPRA1, DNAAF19, SHLD3, FASN, CUX1, ANK2, RPS20P23, ZNF225-AS1, ESYT2, TOP3B, RPL7L1, TRMU, ACAT1, INTS6-AS1, COA3, RPRD2, AL136985.2, ENSG00000230124, RHOT1, SLC46A1, RNU7-136P, WDR82, PARPBP, ENSG00000254363, COA7,
PNO1, NCDN, ENSG00000224092, RUSC1, MTRES1, FGF18, SMG7, AC010327.5, SAP30L, MIR1282, ACOT2, CMTR1, IQCC, EML2, ROBO1, LSM8, HSPB1, OSBPL7, CHMP1A, ENSG00000251015, LAMTOR5, CLINT1, BCS1L, SFN, H2AZP7,
HARS2, GCDH, MRPL55, THRAP3, RSL24D1, DEPDC4, TGM2, DAPP1, TCF19, ATXN7L3, CAPZA2, ENSG00000255790, ENSG00000233797, PAQR4, ATP6V1G1P5, ENSG00000228327, MAP3K5, ENSG00000279809, AC025465.4, DNAJC9, CARHSP1-DT, SAXO1, TTC23, SASS6, IRF1,
EXO1, COX10, RWDD4, DNA2, ATP5F1D, SLC35E3, MARCHF5, NQO1, KMO, ADAP2, TNRC6B, RPS27, AC092849.2, ENSG00000283084, SDE2, IFT56, COASY, UBXN2B, SFXN2, DDX19B, SYT9-AS1, ENSG00000259132, FAM120B, AURKB, CEP20,
CFAP418, TRAPPC10, EXD2, PPIA, DENND5B, PTPN12, AL117332.1, ENSG00000268858, SLC30A7, RSPH3, ENSG00000244879, KBTBD6, COX20, SNRPD2, C9orf163, ENPP3, AP1AR, RPS13, METTL9, HMGN2, CLK3, CCNG1, LINC00662, ZNF41, METTL26,
CENPK, GOT1, KCNK5, TSNAX-DISC1, MRPL3, TTC32, PDIK1L, LOC100421074, C19orf48P, SEMA3A, AC087239.1, ARFIP2, FDPSP4, LIX1L-AS1, ENSG00000141979, ZNF561-AS1, HDGFL2, TSLIG2, GNAS, AC114488.3, BEND4, COX7C, ENSG00000241990, PPAN, CBR4,
SH3TC1, TMEM214, TECPR1, TCTN3, ENSG00000183514, SAP30BP, LINC01494, ENSG00000278388, ZNF91, HIBCH, GPER1, NDC1, RSPH14, SBNO2, SPICE1, TIMM50, RBM27, AC010319.3, ADRM1, ANKRD40, ENSG00000267737, MRTFB, FLVCR1, LRRC40, ZC3H18,
PPP2R2D, AC051619.8, GSDMC, ENSG00000229559, KCTD3, LTBP1, HSD17B6, AL049597.2, DGKA, NSD2, PRR15, PCSK4, TFIP11-DT, CLN5, B4GAT1, PPM1K-DT, VSNL1, LINC02739, NEBL, ARID2, RNU4-1, SCD, SLC25A6, PPP1R15B, CHMP6,
RAD1, NDUFB1, TSPAN10, RAP1GDS1, CERCAM, RBBP8, YBX1P7, CSTF1, MCM8-AS1, ZNF704, RNF7, ARID4B, RAPGEF5, CCDC59, TMEM232, ENSG00000224032, ATG4B, LINC00921, ATP6V1G2, ENSG00000272994, DCAKD, GMFB, GORAB, PKN2, EIF2D,
MCTP2, ILF2, C7orf25, EIF3H, LINC01410, C6orf62, HMG20A, PCBP1, MT-TW, WDR41, PFKFB2, POLG-DT, LOC105374768, MRPS27, ENSG00000259349, RPS3AP34, GLYATL1, KIF3B, TMX3, SDHA, SNORD49A, MEX3B, MALAT1, ENSG00000196295, LCMT1,
SNORD12C, ATP1A1-AS1, DAPK1, OSBPL1A, TMEM209, PROK1, LRRC8A, ZNF503-AS2, SPART, TRPM7, RNF139-DT, TUBA1B, TIMM10B, CRKL, FERRY3, MAX, CD46, ENSG00000279048, GTF2B, ZNF584, ENSG00000225914, NSUN2, ENSG00000226965, MARK4, KAT6B,
PRRG4, BCAP29, VCPKMT, POLE4, RAB21, TBC1D8, MEF2A, PDCD10, DHX29, TCAF1, ANKRD13A, KIAA1143, KIF20B, ALG5, SNHG19, AUP1, SMIM2-AS1, SPATA12, NXF1, FAM117B, LINC00857, POGZ, DLD, SPTY2D1, MIR4273,
PCYOX1L, ZNF843, AC022973.4, GLB1, KDF1, FOXM1, WARS2, SWT1, DYRK1A, VPS4B, COG8, DCTN6-DT, DIAPH3, TLN2, THAP7, RAB3GAP1, ENSG00000225446, LINC01431, ACP6, ASAH1, PCYT1A, WDHD1, LAD1, PARVB, ZNF747,
RNF141, TRAPPC8, RABGGTA, ZNF79, SGK3, PALD1, SRA1, ZNF646, ZNF670-ZNF695, RNF138, ENSG00000227702, DCLRE1C, PHF1, ALOXE3, COX8A, FAM151B-DT, LNP1, MTRFR, SREBF2, USP20, FTSJ1, ZFP91, MRPL34, THBS3-AS1, TPRKB,
ISG15, DNAJB4, RNPS1, PIH1D1, EXD1, NAA38, NACA, MVK, GPHN, ABCA15P, RBM22, ENSG00000280987, NSG2, TSG101, MROH8, METTL21C, AC015849.2, CLDND1-AS1, MROH5, SNORD42B, ENSG00000274259, BOD1, KIF11, CA11, LIN54,
THEM4, PFAS, CHCHD4, DPH5, TRDMT1, MAP3K7, NOLC1, IGHMBP2, TBL3, YIPF1, HTATSF1, AC105345.1, WDFY1, SLC35E2B, NEAT1, ENSG00000223734, ENSG00000275945, TBC1D2, PPM1B, TMED2, TSN, DMC1, NQO1-DT, MAPK9, FRG1HP,
SGTA, AP000769.2, ADPGK, UFC1, ENSG00000226659, CUL4A, ZNF524, CACYBP, UQCRB, RMND1, NFE2L2, GABARAP, USP16, ENSG00000231770, PRPF3, THAP4, TACO1, SGO1, KRT8, ACVR2A, TRMT10C, TPT1, MCRIP2, MDH1, AL355312.2,
COMMD2, TTC1, CDC27, ENSG00000225806, UBL3, MFSD2A, ZNF385A, GLOD4, ABHD13, PATL1, SUPT3H, AL162171.1, RBMX2, MIR1537, KCTD10, RNH1, ARHGEF3, DCAF13, DDIT4-AS1, KDM5C, FCRL4, COX7A2, ENSG00000258404, ZFHX2, TGILR,
TMEM254, GFPT2, CTDP1, NXT2, ENSG00000245958, NABP1, WFDC3, ENSG00000237126, RIC8A, MIR4479, ZNF394, POT1, MRTO4, CFAP20DC, TMEM156, ZNF529, KNL1, SNHG16, ADAM9, ISG20, RPL5, C2CD5, ENSG00000105793, RAD50, PNRC2,
U2AF2, TIMM8A, PRPF39-DT, VPS28, BUB3, MADCAM1, ENY2, EAF2, RAE1, SH2B1, RICTOR, MAST1, AC026726.1, DUSP5, VPS35, CSTA, CSE1L-DT, ZNF547, ARL13B, SLBP, DEPDC1B, ZBED5-AS1, PPP3CA, ENSG00000253929, DSTYK,
THTPA, CCDC69, RPS29, ABHD17A, RNF38, OXSM, SLC25A51, AC126696.1, MIR4521, TCTA, ZNF836, ENSG00000238279, ENSG00000278144, SMG7-AS1, ODR4, RN7SL1, MRPL46, LOC107984643, AL118558.3, RNU7-27P, SSR3, PLOD1, ZBED3-AS1, CDKN2C, ENSG00000282682,
LAMB3, BNIPL, ENSG00000277324, FBXO5, TSPO, THAP2, DMAC2L, HNRNPF, PRPF31, SMG1P3, IFNAR1, ZFTRAF1, LRRC47, EPN2, SKAP2, ZBTB48, DCLK2, TUBGCP6, AC239800.2, FIBP, PEX12, EEF1AKMT3, PAGR1, GULP1, ENSG00000279628,
CDK19, OSGEP, FBXW7, AL445685.1, ENSG00000260170, TTI1, NFX1, DTYMK, PPP4R1, MICOS10-DT, SIAH1, RASSF8-AS1, DDX49, RNY1, FAM131A, PIWIL3, MDM4, VPS41, MT-TL1, TAGLN2, SEC22B, COMTD1, SF3B2, MIR4742, MRPL47,
RASAL2, PABPN1, BMS1, MRPS18C, OAZ3, SMIM15, PHF12, CYB561A3, NCLN, HNRNPH1, BRD2, EED, MIR3124, USPL1, DDB2, REXO2, FOCAD-AS1, ZNF540, ENSG00000258539, MED4, ZNF688, RNA5SP260, AC132872.1, DDX46, SEC11C
